Organism: Homo sapiens
Source: Harmonizome dataset HPO Gene-Disease Associations
Set type: phenotype
Association: gene-phenotype associations by mapping disease genes to disease phenotypes
Measurement: association by data aggregation

Genes (7):
- DHCR24 (24-dehydrocholesterol reductase)
- MKS1 (MKS transition zone complex subunit 1)
- SC5D (sterol-C5-desaturase)
- SRD5A2 (steroid 5 alpha-reductase 2)
- TBX15 (T-box transcription factor 15)
- TSPYL1 (TSPY like 1)
- WT1 (WT1 transcription factor)

Gene list: ambiguous genitalia, male
Ambiguous genitalia in an individual with XY genetic gender. (Human Phenotype Ontology, HP_0000033)
Link: http://compbio.charite.de/hpoweb/showterm?id=HP:0000033
